within
Homo sapiens, Harmonizome dataset GeneRIF Biological Term Annotations

Set type: biological term
Association: gene-biological term associations from literature-supported statements describing functions of genes
Measurement: association by literature curation

Genes (2568):
KLHL22, MSH4, SNRNP70, PLXNB1, EGFR, EZR, LIMS1, NEFL, ITPA, CHEK1, HBZ, PRSS1, NOX4, PAH, TMEM132D, SOX3, HCCS, GSTM3, IGF2BP1, TAPBP, CYP19A1, EDNRB, IDI2, TK1, CUL3,
PRKD1, DAZL, DCN, TP53BP2, CCT5, MYO1B, CDK8, MMS19, HLA-E, TRIM63, LCAT, RETNLB, IL20, C3, LIF, HBA2, ESCO1, SMARCA5, ITGA2B, C9, SDHA, VLDLR, GTF2B, TRPV1, TPO,
EIF2S1, CD70, CYP21A2, CSPG4, OPHN1, NPC1, RIPK1, BTLA, PDCD10, DMPK, FANCD2, PKHD1, OLIG3, PTEN, SRC, FGF10, DST, DRD4, NFKBIA, MSLN, GCKR, WNT5B, INTS11, MUL1, ZDHHC6,
SLC5A2, GSTT2B, UGT2B7, NEDD4L, SLC40A1, RFX5, ELANE, SERPINA10, FMR1, MPP1, CSF3R, MIR126, GIP, UPK1B, TCOF1, MLLT1, PADI3, PSENEN, PROM2, TSC1, ALDH7A1, GBF1, NRG1, MTDH, PRL,
F5, FGA, PRKAR2A, FABP7, ERCC6L, GRB14, FSTL5, TCF4, XRCC3, KCNA5, SMAD2, HIP1R, FLNA, CXCL9, MEPE, CASP12, NAGS, MIR34A, GEN1, ELK1, HPGD, PML, HTR1A, CTSG, HAMP,
MIR1206, LHCGR, BST2, NET1, EMSY, NKX6-1, BMP8B, DSG3, TIMP2, SELP, SERPINA1, INHBB, TLN1, JUP, NPFF, ATXN7, CIAPIN1, TEAD1, PRKAG2, ITGB5, PMEL, MAP2K1, SLC9A1, HLA-A, AURKB,
STAT6, CD3E, PPP2R2A, MTHFD1, GFRA2, LIG1, MIR17, CREM, RXFP1, UNC45B, SPRED2, UGT1A1, MFGE8, LIPE, DKC1, FOLR1, FBXO4, PLK1, ALDH5A1, MC4R, TBX15, COL17A1, MIR146A, RBM22, HLA-DPB1,
POR, KLF4, PRKCH, MMP13, MIR101-1, OCM, HAUS6, CXCL11, APOE, LACRT, GATA2, BCAR1, NR2E3, HGF, TLR1, LAG3, ALOX5AP, AQP1, ANGPTL8, SKA3, RRN3, RFXAP, SCNN1B, F11, BRSK2,
CD79B, NLRP1, CYP11A1, IL1B, FTO, HSD11B1, SIM1, TRAF4, DDN, DUOXA2, PROS1, CSNK1E, HTR6, CAMP, ETV6, GABBR1, ETV1, PRKCE, FABP2, HTR2C, TREML4, TSHR, TEC, BCR, SMURF1,
GIGYF2, GJD2, MME, ALPP, BZW1, PSKH1, NME1, OAS1, JARID2, RHOU, NCOA2, LARGE1, CCKAR, MYOF, LRP1, DDC, DEFA1, SMS, CLDN1, ABL2, MIR92A1, MAP3K4, DMBT1, MATN3, SRD5A2,
KAT2B, IFNG, PRDX6, MECP2, MIR502, CTSS, SPTBN2, ELF4, ITGA1, PSMD4, GFAP, TSLP, DRD1, SCN9A, RGS2, SLC7A7, CBX5, NAGLU, CDCA7L, WDR5, TAF1, KCNQ1OT1, CFB, PIGA, PDK2,
CRX, PCSK9, IL6R, FXN, TLR7, TNFRSF1B, AIF1, HTR2A-AS1, AGER, ZDHHC5, GTF2IRD2, NRF1, GRIA3, MTNR1B, MTOR, GNPTAB, CSF2RB, RORA, XRCC1, CCDC88A, S100A8, EGLN2, PGF, WASH6P, TLR2,
PRKCQ, PRPS1L1, GATA3, STAB2, BDNF, NR2E1, SFPQ, KCNK6, KHDC3L, CCL27, AIPL1, GM2A, ATP6V0E2, GNA11, C4BPA, TPH2, HNRNPC, CDH2, DOT1L, TREM1, TOR1A, DNAJB6, EPOR, APLNR, HHAT,
FCN2, FABP1, ROCK1, SRSF5, NPFFR2, CTNS, TMC2, CDC45, EIF4H, MMP14, CDKN2A, PON2, PEX5, CECR2, GIPR, CD274, POLL, ZBTB20, BECN1, ELF3, PTGDR2, SLC26A4, MIR221, SHC3, ANK1,
CDT1, SERPINA3, MGP, ORAI3, KIF21A, HADHB, MCUB, IL12B, CD14, GLP1R, AGO1, NTRK1, MMP27, CARTPT, NLRP10, PSMB7, ADA, GLTP, POMT1, ARF6, ITLN1, ASAH1, HDAC4, AKAP13, KCNJ15,
TECR, UBQLN1, WRN, SPRY4, GPC5, ADIPOQ, PPP3CA, RLN2, BBS9, NRAS, EPAS1, POU5F1, INPP4B, BSCL2, DANCR, PSPN, CCT2, PHF6, FYN, ATR, CCND1, MICB, BGLAP, LRPAP1, SHH,
LCN2, GDF15, INTS9, IFNL3, NEIL3, CRP, RAB7A, HERC2, DSP, GBA1, CXXC1, REN, NUP153, RNF2, HDAC9, SPI1, NR1H2, AQP10, OLR1, MASTL, CANX, APH1B, ATN1, HNF4A, ILK,
CYBA, FKBP1A, WIF1, CENPA, INHBA, COPG1, CASP8AP2, PTGIS, SNW1, RASL10B, FABP3, EYA2, NUP62, KCNN3, HIBCH, LDHC, WAS, B3GAT1, ORC3, CRABP2, DSPP, CALB1, AAGAB, WBP1, SLPI,
FBLN1, PDGFB, FCGR2B, ALDH1A2, MC2R, PTX3, CPA6, MAPK8, CALCR, FGF2, CFHR1, YAP1, HSD17B4, FBXO2, MKI67, IL19, CASP1, GSTP1, ENSA, HLA-B, SLCO2A1, LIPC, PPP3CB, GLB1, AQP4,
SFRP1, SHROOM2, TAL1, TRPS1, ATG7, MIR196A2, SP100, JAK3, ACKR2, CARD8, MT-CO1, DDX39B, NAMPT, WARS1, FKBP4, PAFAH1B1, FCER2, LPA, GOT1, FCER1G, U2AF2, FGF23, COPA, ARF1, PCSK1N,
CDC42SE2, GLRX2, CBS, CXCL6, SMARCA1, USP36, DDAH2, CMKLR1, AZU1, TMEM163, PRND, FLNC, SOX5, TACR1, SYT2, TTK, CD36, USF2, SNAI1, HES1, NPS, POLG, GTF2I, KRT5, CXCR5,
SMN1, GLRA3, FCER1A, CLEC16A, TAGAP, CD40, VIPR2, RNF7, MYO1D, EDN1, CXCL10, BPTF, F2R, UBR4, SERPING1, AGXT, CACNA1A, YWHAQ, COL6A2, MYH10, PSMB8, TYMS, RUNX3, WNT2, DPP4,
ACAN, CTSV, OTC, GSK3B, THY1, ABL1, APOL1, TNNT2, EBAG9, HSPD1, IGFBP3, PNPLA3, GANC, ITGAV, KIR2DL2, CDK4, ABCC8, SLC12A7, GJA1, CTSD, GBA2, KMT2A, GUCA1A, FN3K, SF3B1,
TBXA2R, APC, ETS1, CTSB, MARK2, CILK1, RPA1, ARID5B, FOXE3, CASQ1, PTPRC, BAK1, KCNE1, ETFDH, APOBEC3H, CETP, C5AR1, COIL, CHRNA7, ANXA5, SYK, IQGAP1, NUMB, PRKCD, THRA,
GJB1, SNAP25, TNC, HSP90AA1, HLA-G, VSNL1, KISS1R, CDH1, CRIPTO, RYR2, LGSN, SPRR3, IRAK2, STIM1, F13B, EXO1, PRIM2, CD163, FKTN, AHR, FGF19, NCSTN, QSOX1, ALCAM, CACNB2,
USH2A, BCL2L11, CPAP, UBQLN2, MAPK3, SNX33, PDE4A, SCN2A, PDCD1, AFAP1, SNURF, MIR205, NUP107, ABCA4, NOS2, ABCB9, TAT, BAX, KCTD13, GPHN, TRANK1, C2, ADORA2A, IRF6, IL7,
FGF1, KCNQ4, MPZ, GRM1, SELL, ABCC11, CD63, GRB2, MSH6, CX3CR1, MIR125A, SLC11A2, HSPA4, GCLM, KMT2E, MMP8, SPP1, S100A13, OPRK1, SOS1, COL14A1, EFNB1, PROZ, CENPN, ADORA2B,
LIMK2, PYGO1, PDYN, F8, HEXB, NKX2-1, MCOLN1, KL, MUC16, YWHAZ, CDY2A, IFITM3, UMOD, MMP12, AMELX, ROCK2, CMIP, LMNA, CERT1, KLHL2, SRSF2, MX1, PABPC4, MSTN, LDHD,
TF, GRIN2B, AGR2, CHM, PTPN11, SLC2A9, SLC19A1, SUMO3, JAK2, CBY1, CHRM1, RRM2, UGT2A1, DOK1, TMPRSS2, AKR1C3, NUP214, F10, REST, PVALB, ARHGDIA, ITGA3, ABCC2, ATF4, EIF4G1,
STIM2, HFE, MS4A1, STAT1, COL4A5, MLANA, E2F6, DPYD, HSF1, BMP15, CSNK2A1, BIRC7, CCR7, ADAR, STAT5B, KRAS, CCL14, CARD10, PIK3R2, MCL1, DIAPH1, NOBOX, TBX20, SS18, PAF1,
SLC34A3, CAPN2, SNCG, ACO2, DBH, VTN, TNFRSF4, ADM, TOM1, ZBTB33, CHRNB2, COMP, MIF, IRX3, MOK, GAB1, IFITM5, GLA, ADORA1, POLH, SERPINB10, IL3, TRAF6, EFNB2, FMNL1,
AVP, ANGPTL4, EPCAM, RPE65, CTNNA1, SCGN, BHLHA15, COMT, SLC29A1, AVPR1A, BSG, APBB1, SRXN1, PREX1, MIR208A, LRRK2, GTF2H5, DCLK1, PTK2B, ORAI2, ACE2, ATP7B, CRTC1, ESRRG, PALB2,
GOLGA2, PLG, TNFSF14, CCNA2, EIF4B, LAT, ABCC1, CCL7, PDGFA, SLC22A12, PDGFRA, AHCYL1, MAPT, CACNA1C, SLC41A1, IL16, ZNF350, APOA5, AR, LIG3, DYRK1B, NDE1, IL33, BIRC2, SEL1L,
CBX4, GLIS2, SNCB, PFN1, ATP6V1D, HNRNPA2B1, TFPI, CLIP1, PDPN, POLB, FGFR4, SNTG2, STAT5A, PRLR, FECH, NF2, ADH7, MIR206, DMD, FSCN2, RAPGEF3, CNIH1, PTGES, BRCA1, F7,
HUWE1, CPT2, NPC2, PARK12, PHOX2B, NPM1, FTL, HNRNPD, ACACB, IKZF3, RGS14, RYR3, CCL11, IGHA1, TTR, AMOT, SYNCRIP, TBP, IL1R1, PBRM1, BRD2, PDGFRB, MIR223, ADGRL3, FKBP5,
SOAT1, MIR335, MPO, FIS1, MAPK4, MMP2, DRD2, SCA20, IGF2, CYP24A1, ARRB1, RASD1, EPYC, EP300, ADAM9, MGST2, HTRA2, NHERF1, TNFRSF6B, PPOX, BCL2, APPL1, ANO1, TRIM73, GHR,
COL4A1, ITM2B, DERL1, E2F1, RTN4R, ESR2, CRISP2, RAB25, MUS81, SERPINB7, SHBG, NDRG1, GNAQ, ATXN2, SLC6A4, KIR2DS2, NFIA, FBLN5, ACKR5, TWF1, PTGFR, KIFAP3, POU1F1, TRPM2, RPA3,
OXTR, DHX15, TRPV4, SFTPB, STK38, MCPH1, CASP9, COL2A1, XAF1, MCF2L2, LOXL1, IL1RN, IMPDH1, MMP7, LRP8, TAF15, EIF4E, HS3ST5, TMPRSS3, PADI1, TERF1, CORO1A, ARNT, PSCA, AMH,
VHL, SCN5A, ITGA4, ABCA3, ESR1, CX3CL1, APOH, STK11, NHEJ1, RHOC, STK3, TUBA1A, GPT, OCA2, FAT1, SCARNA2, GALT, ITGB1, TNFRSF9, DLAT, PDE4D, SFTPC, GP6, HS6ST3, SEC23B,
REL, PGBD3, NQO1, SGK1, PIDD1, USH1C, MED1, MACROD2, SHC4, RASSF1, MS4A2, PRKN, MAP3K8, PSMB9, SYCE2, LMAN1, EYA1, OTOF, TMPO, ITGA5, AIRE, SENP6, IL21, TUBB, PLA2R1,
BMPR2, SERPINE1, FOXC1, HBB, TNFSF13, RAD9A, ITCH, LRIG1, AFP, FOXP2, TNFRSF1A, SLC1A2, COMMD1, ADD1, RS1, POMGNT1, MYO6, ABCC10, GMDS, BHLHE40, CASP8, PINX1, CRHR1, CYP2B6, IKZF1,
PORCN, SOD1, RAB26, IL2, EBF1, CYP2C19, GHRL, SLC1A6, ARHGEF11, ACVR2A, PCBP2, NOX1, WWC1, NEGR1, CA2, PPID, TP73, MAPK10, UBE3A, H3-3A, IL17A, ACKR3, WNT10A, MIR128-2, AMPD1,
NT5E, LGALS1, PLIN1, BCL11A, GLP2R, ATP5F1A, ATP2A2, ATP1B2, CYP3A4, TNF, EPB41, CDKN1C, TEX12, CXCL8, H19, IFNA1, SLC6A2, TOP2A, MATR3, GSDMB, CDC37, NR1H3, LGR5, BBC3, SLC16A2,
NCK2, MAPK11, COL25A1, BAG3, PTPRR, GRK2, HMGCR, KCNQ1, SIN3A, CDKN2B, BRCA2, CLCNKB, HAND2, MCM3AP, TNFSF10, UPF3B, POLR3D, SUPT5H, IL17RA, ARFGEF2, SMAD3, ALAS2, MYBL2, IL2RA, NR4A1,
VWF, APBA2, ATF6, XIAP, A2M, CUL1, MLH1, CTTN, IRAK1, KCNH2, HNF1A, S100A9, SCN8A, EIF3B, COL1A2, GJC1, AGTR2, DND1, GYPC, LTC4S, SOCS3, IKBKB, MEFV, MIR3151, PTPN6,
HRAS, IRF2, NR4A3, CTRCT37, INPPL1, B9D2, S100A3, GNB3, TPMT, CD55, MIEN1, ALOX15, SRSF1, TLR9, CCL5, NANOS1, CSF2, HAO1, KAT5, KDM4B, CCR9, IRF2BPL, ETV5, ODF2, ADAM33,
CABIN1, FEN1, ALOX12, TCERG1, AGO2, DYNLL1, NEIL1, CYP7B1, FADD, CADM1, TSG101, TCAP, MT-ATP6, GNRH2, SLIT3, UHRF1, UGT1A10, SCP2, RELA, MYC, PRSS16, AMFR, PABPC1, CBX7, DICER1,
TLX1, PRPF3, CXCR1, ABCB1, NEU3, YWHAG, GCK, ANXA2, ICOS, CXCL12, SCARB2, GC, CUL5, NSD2, PNPLA2, JAG1, BACE2, CLN3, AUH, SNX9, ADAMTS13, TNFRSF10B, KERA, VIP, GJA5,
TPPP, SLC23A2, DEFA3, ARFIP2, CSNK1D, SMN2, PGR, LUM, PARP1, F11R, RAD9B, C8G, FBXW7-AS1, IRF8, EPHA2, NEK9, UNC13A, GRK6, FOXO1, CD38, PPARA, TDP1, NFATC3, ADCY10, CNR1,
PDCD1LG2, NCR3, PROP1, BDKRB2, VEGFC, DDR1, L1CAM, KCNJ10, ETFA, IL6, MDM2, XPC, HINT2, HNRNPH1, FHL5, CYP27A1, CAVIN3, MIR4276, BAAT, MBL2, F12, FGFRL1, PLEKHA7, KDR, ARFGEF1,
WDR36, PRNP, TRIM21, MEF2A, NELFE, ATP2B4, CYP1A1, LTO1, OXCT1, MYP3, MAP3K5, GALNS, TBX18, HSD3B2, EIF5A2, EPHX1, CD81, BCKDHA, AICDA, NF1, SRY, SERPINI1, TMEM67, PTPRD, PIGC,
CTNND1, BAZ1A, DNAJB12, IL24, G6PD, HTR2A, ITK, PLP1, PSG1, AKT1, PROM1, SLC25A4, AMACR, MRC2, IL18, SYNM, CC2D2A, WNT1, ASPN, GATA6, THOP1, SPIB, ATOH1, ANKRD1, TIAL1,
TRIM28, F2, TFRC, C5, NTF3, TBX3, H3-4, ERCC1, IL1A, SMAD6, RABGEF1, NEB, AKIP1, GUCY1B1, TP53, IL23R, HUS1, SCARB1, CLCN2, MSMO1, MIR145, ZYX, BRAF, PRKCB, PXN,
STS, RUVBL1, ATXN1, SFTPA1, SLC12A3, LEPR, BIRC5, MTHFR, ARX, EYS, PCLO, ATP7A, NR3C2, VDR, TERC, P2RY14, HOXB5, EIF3H, ADRB1, CTSL, SGMS2, CRHR2, SLC24A3, HIF1AN, CD86,
TNK2, PARK7, POLR2A, IAPP, F9, FABP4, OGG1, ANK3, TIMP1, HDAC3, TBX2, ADAMTS19, FAP, AMHR2, PRKDC, GSTA1, PPP1CA, ZNF804A, SCN4B, GRIA4, MAPK14, SLC25A18, CD247, REEP1, ARTN,
MIR573, TMOD3, CDCA3, AIP, DAG1, MIR210, SEMA6A, PARK16, DISC1, CNTF, UTRN, MARCO, CNOT3, ALK, CXCR3, SLC6A1, CTNNBIP1, GNL3L, CYP2D6, ESRRB, TGFB2, EPC1, NR2F1, MT3, PTGIR,
ADAM12, GRN, CD47, HSPG2, PRG2, GNAT3, LMF1, APBA3, TMEM102, MIR33B, VCP, CCL17, TGM1, OR1G1, PIK3R1, NUCLEOLIN, BCAR3, BLVRA, THBS2, CHRNB4, CXCR2, DLK1, DMTN, PLD2, TRA,
SMARCA4, PPBP, SERPINB5, PTPN22, KIN, MYO5A, PTPA, ZDHHC8, RUNX2, AQP7, NUP133, CCR2, ERG, GH1, CREBBP, RGS4, CD40LG, PPP1CB, LHX3, DGCR2, F13A1, COCH, HAVCR2, SNAI1P1, CDH5,
PPFIA2, MMP9, SVEP1, CD2BP2, SLC2A3, SS18L1, MPL, NCS1, LDLR, SELENOP, SLC29A2, PARL, FGFR1, CHD1, CALCRL, ZNF630, TGFB3, CCR8, ATF3, LRP6, SPDEF, OPRM1, FA2H, RAB6A, XRCC6,
ZFP36L1, NOD2, CDKN1B, CYP27B1, BLTP3B, IL15, MAP3K14, KRT14, TAS2R13, GRM7, GNLY, CELF1, FLT1, TNFSF13B, MAK, GJA4, GLRA1, RHAG, SHANK3, GRIK1, MSH3, PNPT1, TNFRSF10A, RREB1, ALB,
IL23A, TAP1, CCL2, HSFY1, C9orf72, TSPO, TLR8, ZPR1, TGFB1, WWOX, NXPH1, NOTCH4, LHX4, SGCE, UGDH, GAPDH, TAC1, GIMAP1, CXCL13, GPBAR1, MRE11, FOLR3, GCLC, NGFR, SERPINF2,
NOD1, IL1R2, CHTF18, PRDX4, PTGDS, GCG, AQP3, RNASEL, TRPC6, GLI3, PGRMC1, MTSS1, ATOH7, ABCC6, SRPK1, SLC16A1, HRH1, S100A10, GRM3, RAPSN, TFF3, IGF1, BRD4, ADRB2, CD59,
NR3C1, ALPI, SREBF2, DOCK9, MAPKAPK5, RYR1, CAV1, ACE, ATM, MOG, MYH9, ISM2, CA3, FSHR, PTH2R, IREB2, IDO1, XPA, STARD3NL, ETM2, CD209, CKB, HHEX, STX2, PTGS2,
S100B, TRPM8, HDAC5, GCH1, GATA1, RSF1, MPZL1, FBN1, CXCL1, SPINK1, PCK1, LAMP2, SERPINB9, IL4, PPP1R3B, ACADVL, ORMDL3, NR2F2, TOR2A, LOC643387, GRM8, TERT, COL9A2, HOXA13, ELAVL1,
TRD, IL13RA1, FLNB, HOXA1, TIGAR, PHOX2A, WNT11, RBBP5, UCP3, TOMM40, HLA-DRB1, CHUK, MCM10, GTF2F2, ADAM28, FASLG, S1PR1, AGFG1, ZAR1, IL21R, ADGRB3, CDAN1, AAAS, ITGAM, ALDH2,
NUF2, CYP11B2, DAB2IP, TGFA, GBP1, ADCYAP1R1, ERCC6, MSX2, TMEM43, DEFB1, ANGPT1, ERCC4, NCAM1, ZNF266, IGHE, RAD1, IGFBP1, ABCG1, ADTRP, GJB6, CFHR5, SEMA5A, PRRX1, SCN4A, GNAS,
NR1I3, TCF7L2, ADRB3, FOXO3, PDCD6IP, KCNJ2, MYBPC1, HESX1, RAB11FIP2, PLCE1, TBL1X, MYH14, IL7R, CDC27, TPM2, PIK3CA, ABCA12, SIRT1, INCENP, MAP2K4, VIPR1, BFAR, MCAM, LMAN2L, PLIN2,
SLC1A1, HIF1A, CD46, APOL3, CYP2A6, PADI2, TPR, POLA1, MIR148A, RAB5A, UCHL1, MID1, IL36RN, ACKR1, TTN, PDCD5, NUMA1, CACNG3, MAEA, SH3KBP1, MYH7, SNRPN, PPARGC1A, HPSE, FLVCR2,
NKX3-1, HTR3B, PPIE, GZMB, NEK8, PICALM, MAFB, WBP2, STARD5, MT-TF, NFKBIZ, CCNL1, NTN1, SEMA7A, FCGRT, CRADD, GTF2A1, SMOC1, ACVRL1, DAPK1, PDIA2, CR2, DYT17, TOX2, SOS2,
JPH2, MUC1, INSR, NLRP3, CD4, PRMT7, LINC00293, DAOA, NEDD9, FHIT, FOXA1, SNRPE, LTA4H, ITPR3, MIRLET7F2, GALNT1, HMBS, CRCP, GALK1, SEC61A1, GJC2, ERO1A, TLE1, F3, CD74,
GNE, FN1, PPP2CA, HMMR, NAT2, EHMT2, BACE1, RAC1, ANKRD11, MIR423, RAD18, KRT18, CASR, ABCG2, LMTK2, CXCR6, ZC3H15, IL33R, RSKR, CFTR, RFX1, PYGM, TYR, THBS1, NOP53,
USF1, DRD3, GDNF, MPG, MT-TE, CDCA8, SREBF1, DOK6, CYP2A13, NOS1AP, CLCN7, RRM1, UGT2B17, GLI1, NANOG, INSIG1, ARRB2, PLCZ1, PYY, ECE1, SPA17, SSB, CAPN5, ADRA1A, CTSK,
ITGB1BP2, BMP6, CTLA4, CEACAM5, MAG, CTNNB1, ADCYAP1, CD1D, PPP2R2D, PSPC1, NINJ2, ORAI1, DUOX1, KIDINS220, GABPA, PDCD6, THRB, TBX1, TJP1, OPRD1, GNRHR, SUMO1, CYP1B1, AQP9, SEMA4A,
TIAM1, E2F4, TOR1AIP2, SPAST, INS, SMO, TYMP, FOXO4, SCAMP2, FCRL4, SLC23A1, BOLL, FGFR3, VCAN, CIB1, USP26, ETNK1, RCAN1, SLC38A9, AKAP5, P2RX7, APEX1, TNPO3, ICA1, TLR10,
IYD, RHOB, STIP1, HSPA8, CD244, NBEAP1, HPRT1, NUPR1, MBD4, MAOA, DHRS4, FRZB, ANO3, SDCBP, KIF2C, NFKB1, TDRD7, NKX2-5, DNASE1L2, GPER1, DAXX, GTF2H4, PROC, PMS2, KCNH1,
CBLB, TEK, IDE, COL27A1, CDKN2B-AS1, CD34, C7, PITX2, ATP6V1E1, ZNRF3, OBSL1, PPARG, GHSR, CXCR4, MARK4, ACTB, CCND2, LMO1, CHD1L, RFFL, RARRES2, IDDM7, HBA1, GRIN1, WNK1,
SMARCAL1, SLC16A12, DNMT3B, LCT, NRBF2, S100P, WNT4, UPF1, DNM2, ACO1, FLT3, GP1BA, CHRNE, KATNAL1, IRF1, GRIA1, GLI2, MITF, FUS, DAB1, SGTA, LNPEP, CALM1, ATRIP, ERBB2,
HGS, CCL3, SULT1A1, ANG, FAM20A, CDKN1A, ALOX5, GTF2H2, CHRNA5, PSORS4, SNCAIP, AFDN, BCAS2, CCS, VIM, BID, TGFBR2, MICA, SP1, RAB11A, GSTM2, HTT, CISD1, EGLN3, STXBP6,
CCL21, TSC22D3, RNASE8, CFH, RAB29, COL4A3, AZF1, CALCA, THAP1, TCF12, ARHGEF7, RHOA, CCN2, NCF1, CIZ1, ASH2L, SIRT2, ANOS1, RAD52, TAS1R3, DSG4, ELN, NMRAL1, WT1, HLA-DQA1,
TRMT2A, CHI3L1, UGT2B15, MYD88, CHRNA4, GRIA2, AP2M1, BMP7, GOLM1, IL13, TARDBP, RBL2, TRPM6, SNRPA, EGF, HIP1, TG, KLK3, CD82, PCNA, MIR7-1, TNNI3, POU4F3, MOCS2, POLK,
IL10, ENG, FRA1E, NR4A2, ZNF268, SECISBP2, PLAUR, RIGI, HHIP, RBPJ, IL13RA2, ARHGAP26, DUOX2, GJB2, ALDH1A1, PLAU, PRPH2, IHH, SMG6, GPR83, FOXL2, JUN, CLSPN, IFNB1, IL6ST,
ITGA2, NLRC4, NR2F6, PTBP1, IRF3, CHKA, MIR7-2, BBS12, TBK1, CAMK4, MYO16, PON1, TAS1R1, AGL, DLX6, CRTAM, HDAC1, HNRNPU, PMAIP1, CSF3, RXRA, BTRC, CLU, ISCU, KLF1,
ELF5, POMC, MIR30C1, B3GLCT, RUNX1, FMO3, CCNL2, LIN28A, ECD, PF4V1, LTA, IL10RA, MSX1, HNRNPM, CDC5L, SLC31A1, DDX39A, CFI, CTSW, FSHB, AQP2, IBSP, NFATC4, APOBEC3G, GFER,
TPP2, PSG5, AGTR1, GABRR1, H4C16, SCNN1G, LDHB, ETFB, SEC14L4, EGLN1, MYB, IDI1, RUVBL2, COL5A1, WNK3, PYCARD, IKZF2, HTR4, NR0B1, DNAJB14, VKORC1, TLR4, GGA3, CHRNA3, PPM1D,
FOXG1, CAV2, ITGB7, KISS1, PKD2, NGB, CEBPA, FOLR2, CACNG2, FCGR3A, TNFRSF10C, NES, IRS1, SNCA, GDAP1, ANTXR1, FMO1, APP, ADGRG1, EZH2, ADAM17, CNR2, PLD1, SOX11, STARD3,
HLA-C, CXCL16, NPPA, PADI4, NDUFAF2, UCP2, CRYBB2, PHKG2, SPNS1, VCL, TIE1, GATA4, MAP1LC3A, F2RL1, SCUBE3, ERCC2, RCC1, DCPS, BST1, FAS, PAK2, DYRK1A, CYLD, ADAM10, PLK4,
MAP2K2, NPR2, FRMD3, PFKFB3, MEN1, PAK1, TAP2, ICAM1, PRKACA, KLHL24, FOS, SHFM2, PIK3CB, TNFSF11, EPO, TLR6, SOX9, P4HA1, PTK2, JPH1, NFE2L2, EIF2AK2, PDE5A, CBX3, CTSZ,
DNMBP, POLR3A, KCNQ2, SMPD1, CR1, SMAD7, MACROH2A1, AGRN, HABP2, APOC3, CIITA, KCNK2, NR1H4, TRPV6, FOXM1, CFL1, ZEB1, PF4, CYGB, NAPSA, BATF, DYNC1H1, LEF1, PSME3, SEMA3E,
SPTA1, IL2RB, TP63, GRPR, HSPB8, DYNLT1, HDAC6, MUTYH, SOX10, LPIN1, KCNQ3, CSK, TLN2, MED12, TRB, CERS2, PDIA3, MYBPC3, SLC29A3, ZAP70, MIR7-3, SPG11, GABRA2, TRIM74, DEK,
GRK4, CHAT, ITGB2, PTPN2, MAP3K3, KITLG, PRKCZ, CCN1, SDC1, S100A4, ASPA, TCF3, SLC26A5, FOXP3, NRTN, NUP98, GSTM1, TLR3, FGB, GRIN2A, TNFAIP3, TWIST1, MLLT3, VEGFA, DHFR,
PLA2G7, SATB1, STAB1, ATAD3B, DOK7, DSG2, ARMS2, KIT, TFE3, CASP3, EGR1, MET, NDN, CREB1, CHRM3, AGO4, CDC25A, TRPA1, TNFRSF8, YWHAB, HLA-DQB1, AHSG, CCNB1, GJA3, PRDX3,
PDE4B, MYT1L, GMNN, TDO2, DUSP12, IL4R, CAPN10, SLCO1B1, CMYA5, HACE1, SAA1, TMEM18, OFD1, SLC1A3, BBS10, COL1A1, HMOX1, MACC1, NLRP7, KCNK9, STK4, TFAP2B, CTCF, OPA1, TPH1,
SOD2, SQSTM1, SMARCA2, TSPAN12, CD44, MGMT, PTHLH, BMP2, SLC3A2, BRIP1, AGT, RAB4A, CD6, KRT71, COL18A1, FAM20C, CYP1A2, RXFP2, SLC14A1, RBP4, LEPQTL1, USP11, SART1, MTTP, MIR612,
NLK, IGF2R, RET, EPHX2, MAPK1, TPM1, RTF1, SRF, SCN10A, WFS1, CDC73, ISL1, ARFIP1, HTRA1, HTR3A, SIX3, SCN1A, TAF1A, PRPF31, MIR130A, SLC6A3, FCRLB, SPOP, AGMO, DTNBP1,
PACSIN1, CES2, COL12A1, RPS6KB1, DLX3, HMGB1, CHGA, PSEN1, IKBKG, CBL, LAMA3, MMP3, TOP1, PTPRO, ITGAE, TNFRSF11B, IDH1, LTBR, CYP17A1, LRP2, STK39, MAP3K12, FASN, POU2F1, MIR30B,
APLN, PUM2, OXT, FOSL1, FLG, WNT3A, HSPB7, SLC16A10, NNAT, CKAP4, DNAAF4, RB1, H2AX, HLA-DRB4, LRP12, RNF168, APOB, HNRNPK, NCF2, STH, BTD, TOX3, PTCH1, PLA2G4E, PAPPA,
GAD2, GPX1, NUP93, TFAP2C, PMEPA1, CXCL5, FOXR2, KLRK1, TCHP, NOTCH1, GLRX, MMP1, QKI, NOS1, SSH1, SFTPA2, IDH2, IFNAR1, NPR3, TBX5, LEP, SLC2A1, UTP20, NECTIN1, TRIM5,
PAEP, PIGR, HCRT, XRCC5, NOTCH3, BCL2L1, GSN, KLC2, IGF1R, NOG, CYP2C9, TPBG, CES1, ERBB4, LYVE1, PLA2G15, APOA1, ABCA1, BARD1, LGALS13, TEAD4, ADARB1, NEWENTRY, SGMS1, PGAP3,
CCR5, MIR29A, FGG, DPY19L2, HDAC2, LRAT, KCNE3, YY1, GFRA3, HMGA2, MLH3, NAT1, GPLD1, IL12A, STAT3, HSF4, ITGA6, NFKBIL1, ERCC3, VASP, BAALC, NRXN3, GRK5, IFI16, PITX1,
CLCN5, FZD1, KRT12, SLC5A5, KLK7, BGN, PRKCA, NMNAT1, CYP2C8, GPR132, FSCN1, RLN3, FDCSP, RNF4, SEMA4D, GIMAP5, MSH2, NPPB, ITGB3, NUP160, NOS3, AXIN1, CD8A, BNIP3L, MAP3K7,
IFNGR1, PSEN2, ZFP36, ATL1, EIF4EBP1, HEXD, MC1R, LMBR1, CD28, ADH1B, GPR143, MBD2, SCD, HMOX2, OLIG2, LY96, MYOT, PIN1, LPL, NFKB2, DIO3, PRKAA1, CDC42, ESX1, CCL1,
NR5A1, GLRB, HAX1, MSR1, ORC4, ARHGEF28, FFAR4, HSPA9, ITGAL, NPR1, CSMD1, CCL22, CLOCK, BAD, DNM1L, KLC1, CCKBR, FRA1B, KCNAB1, C8B, TRAF2, DES, DDX20, CHEK2, COX6C,
MIRLET7F1, FH, GFRA1, OGN, RGS7, ACTN3, RNASE3, EPM2A, FCGR2A, SLC17A3, DAZ1, ALPL, MIR33A, FURIN, SMAD4, DHX36, GTF2F1, NFATC1
